# negative regulation of sequestering of triglyceride

Organism: Homo sapiens
Source: miEAA, miRPathDB GO Biological process mature

microRNAs (3):
- hsa-miR-124-3p
- hsa-miR-130a-3p
- hsa-miR-4699-5p
